Organism: Arabidopsis thaliana
Source: Gene Ontology annotations
Aspect: biological process
Evidence codes: IMP mutant phenotype

Genes annotated directly (1):
- LecRK-I.9 (Concanavalin A-like lectin protein kinase family protein): involved in, IMP PMID:24436418

Further genes annotated to more specific terms (7):
EIN2, MYC4, MYC3, SR1, MYC2, NPR1, COI1

GO term: cellular response to ATP
Any process that results in a change in state or activity of a cell (in terms of movement, secretion, enzyme production, gene expression, etc.) as a result of an ATP (adenosine 5'-triphosphate) stimulus.
Identifier: GO:0071318
Synonyms: cellular response to adenosine 5'-triphosphate; cellular response to adenosine triphosphate
Parent terms: is a response to ATP; is a cellular response to nitrogen compound; is a cellular response to oxygen-containing compound
Child terms with annotated genes: extracellular ATP signaling (8)
